# peptide antigen assembly with MHC class II protein complex

Organism: Macaca mulatta
Source: Gene Ontology annotations
Aspect: biological process
Evidence codes: IBA biological aspect of ancestor; IEA electronic annotation

The binding of a peptide to the antigen binding groove of an MHC class II protein complex.

Genes annotated directly (2):
- MAMU-DRA (major histocompatibility complex, class II, DR alpha): involved in, IBA; IEA
- MAMU-DMA (major histocompatibility complex, class II, DM alpha): involved in, IBA; IEA

Genes annotated directly: involved in, IBA (10):
- LOC114670534 (immunoglobulin lambda-like polypeptide 1)
- A0A5F8AMA2
- B2M (beta-2-microglobulin)
- MAMU-DPA (major histocompatibility complex, class II, DP alpha)
- F7DKI0
- A0A5F8AH81
- Mamu-DPA1
- MAMU-DOA (major histocompatibility complex, class II, DO alpha)
- A0A5F8ASX1
- MAMU-DRB1 (MHC class II antigen, Mamu-DRB1)

Identifier: GO:0002503
Parent terms: is a peptide antigen assembly with MHC protein complex; part of MHC class II protein complex assembly; part of antigen processing and presentation of peptide antigen via MHC class II
